Golgi-associated vesicle membrane
Homo sapiens, Harmonizome dataset GO Cellular Component Annotations 2023

The lipid bilayer surrounding a vesicle associated with the Golgi apparatus. (Gene Ontology, GO_0030660)

Link: http://amigo.geneontology.org/amigo/term/GO:0030660
Set type: cellular component
Association: gene-cellular component associations from curated gene annotations
Measurement: association by literature curation

Genes (24):
- CFTR (CF transmembrane conductance regulator)
- CNGA2 (cyclic nucleotide gated channel subunit alpha 2)
- CNGA4 (cyclic nucleotide gated channel subunit alpha 4)
- CNGB1 (cyclic nucleotide gated channel subunit beta 1)
- CSPG5 (chondroitin sulfate proteoglycan 5)
- GJA1 (gap junction protein alpha 1)
- GOPC (golgi associated PDZ and coiled-coil motif containing)
- GPHRA (golgi pH regulator A)
- ITM2B (integral membrane protein 2B)
- KDELR1 (KDEL endoplasmic reticulum protein retention receptor 1)
- KDELR2 (KDEL endoplasmic reticulum protein retention receptor 2)
- KDELR3 (KDEL endoplasmic reticulum protein retention receptor 3)
- PI4KA (phosphatidylinositol 4-kinase alpha)
- PKD1 (polycystin 1, transient receptor potential channel interacting)
- RASSF9 (Ras association domain family member 9)
- RHO (rhodopsin)
- RHOQ (ras homolog family member Q)
- SPPL2A (signal peptide peptidase like 2A)
- SPPL2B (signal peptide peptidase like 2B)
- SPPL2C (signal peptide peptidase like 2C)
- SPPL3 (signal peptide peptidase like 3)
- VMA12 (vacuolar ATPase assembly factor VMA12)
- ZDHHC13 (zDHHC palmitoyltransferase 13)
- ZDHHC17 (zDHHC palmitoyltransferase 17)
